GOBP_REGULATION_OF_TETRAPYRROLE_METABOLIC_PROCESS
Homo sapiens, MSigDB 2026.2.Hs, GO biological process

regulation of tetrapyrrole metabolic process

Exact source: GO:1901401

Members (6):
ABCB10, ABCB7, CLYBL, MIMS2, SLC6A9, SRRD
